mitotic chromosome movement towards spindle pole
Sus scrofa, Gene Ontology annotations

The cell cycle process in which the directed movement of chromosomes from the center of the spindle towards the spindle poles occurs. This mediates by the shortening of microtubules attached to the chromosomes, during mitosis.

Identifier: GO:0007079
Synonyms: chromosome migration to spindle pole during mitosis; chromosome movement towards spindle pole during mitosis; mitotic chromosome movement to spindle pole; mitotic sister chromosome movement towards spindle pole; sister chromosome movement towards spindle pole during mitosis
Parent terms: is a chromosome movement towards spindle pole; is a mitotic cell cycle process; part of mitotic sister chromatid segregation
Aspect: biological process
Evidence codes: IBA biological aspect of ancestor; IEA electronic annotation

Genes annotated directly (5):
- CENPE (centromere protein E): involved in, IEA
- KATNB1 (katanin regulatory subunit B1): involved in, IEA
- KIF18A (kinesin family member 18A): involved in, IBA
- KIF18B (kinesin family member 18B): involved in, IBA
- KPNB1 (karyopherin subunit beta 1): involved in, IEA
